Organism: Schizosaccharomyces pombe
Source: PomBase single-locus phenotype annotations

Genes whose perturbation gives this phenotype (1):
- rsv1 (DNA-binding transcription repressor Rsv1): rsv1delta (deletion, cell growth assay) PMID:9372444

Phenotype: sensitive to ethanol in stationary phase
A phenotype in which cells show increased sensitivity to ethanol when the cell population is in stationary phase. Cells stop growing (and may die) at a concentration of ethanol that allows wild type cells to grow.
Identifier: FYPO:0006564
Synonyms: decreased cell population growth during cellular response to ethanol in stationary phase; decreased growth during cellular response to ethanol in stationary phase; hypersensitive to ethanol in stationary phase; sensitive to ethanol during stationary phase; sensitive to ethyl alcohol in stationary phase
Parent terms: is a increased sensitivity to chemical in stationary phase
